Organism: Saccharomyces cerevisiae S288C
Source: Alliance of Genome Resources disease annotations
Evidence codes: IEA electronic annotation

Associated genes (1):
- ABF2 (DNA-binding protein ABF2): implicated via orthology, IEA based on UBTF (Hsa)

Disease: childhood-onset neurodegeneration with brain atrophy
A neurodegenerative disease characterized by loss of motor and cognitive skills between ages 2 and 7 years with progressive cerebral and cerebellar atrophy, resulting in the inability to walk, absence of language, and profound intellectual disability, that has material basis in heterozygous mutation in the UBTF gene on chromosome 17q21.31.
Identifier: DOID:0070474
Synonyms: childhood-onset motor and cognitive regression syndrome with extrapyramidal movement disorder; CONDBA; INFANTILE OR CHILDHOOD ONSET NEURODEGENERATIVE DISEASE, GLOBAL DEVELOPMENTAL DELAY, AND INTELLECTUAL DISABILITY; UBTF E210K NEUROREGRESSION SYNDROME; UBTF-RELATED CONDITION; UBTF-RELATED DISORDER
Parent terms: is a autosomal dominant disease; is a neurodegenerative disease; is a Atrophy
